Organism: Homo sapiens
Source: miEAA, KEGG mature (part 1 of 2)

microRNAs (1940):
hsa-let-7a-2-3p, hsa-let-7a-3p, hsa-let-7a-5p, hsa-let-7b-3p, hsa-let-7b-5p, hsa-let-7c-3p, hsa-let-7c-5p, hsa-let-7d-5p, hsa-let-7e-5p, hsa-let-7f-1-3p, hsa-let-7f-2-3p, hsa-let-7f-5p, hsa-let-7g-3p, hsa-let-7g-5p, hsa-let-7i-5p, hsa-miR-1-3p, hsa-miR-1-5p, hsa-miR-100-3p, hsa-miR-100-5p, hsa-miR-101-3p, hsa-miR-101-5p, hsa-miR-103a-2-5p, hsa-miR-103a-3p, hsa-miR-105-5p, hsa-miR-106a-3p,
hsa-miR-106a-5p, hsa-miR-106b-3p, hsa-miR-106b-5p, hsa-miR-107, hsa-miR-10a-3p, hsa-miR-10a-5p, hsa-miR-10b-3p, hsa-miR-10b-5p, hsa-miR-1178-3p, hsa-miR-1179, hsa-miR-1180-5p, hsa-miR-1181, hsa-miR-1183, hsa-miR-1184, hsa-miR-1185-1-3p, hsa-miR-1185-2-3p, hsa-miR-1185-5p, hsa-miR-1193, hsa-miR-1197, hsa-miR-1199-3p, hsa-miR-1199-5p, hsa-miR-1200, hsa-miR-1202, hsa-miR-1205, hsa-miR-1206,
hsa-miR-1207-3p, hsa-miR-1207-5p, hsa-miR-1208, hsa-miR-122-5p, hsa-miR-1224-3p, hsa-miR-1225-3p, hsa-miR-1225-5p, hsa-miR-1226-3p, hsa-miR-1226-5p, hsa-miR-1227-3p, hsa-miR-1228-3p, hsa-miR-1228-5p, hsa-miR-1229-3p, hsa-miR-122b-3p, hsa-miR-122b-5p, hsa-miR-1233-3p, hsa-miR-1233-5p, hsa-miR-1234-3p, hsa-miR-1236-3p, hsa-miR-1236-5p, hsa-miR-1237-3p, hsa-miR-1237-5p, hsa-miR-1238-5p, hsa-miR-124-3p, hsa-miR-124-5p,
hsa-miR-1243, hsa-miR-1244, hsa-miR-1245a, hsa-miR-1245b-3p, hsa-miR-1247-3p, hsa-miR-1248, hsa-miR-1249-5p, hsa-miR-1250-3p, hsa-miR-1251-5p, hsa-miR-1252-3p, hsa-miR-1252-5p, hsa-miR-1253, hsa-miR-1255a, hsa-miR-1255b-5p, hsa-miR-1256, hsa-miR-1257, hsa-miR-125a-3p, hsa-miR-125a-5p, hsa-miR-125b-1-3p, hsa-miR-125b-2-3p, hsa-miR-125b-5p, hsa-miR-126-3p, hsa-miR-126-5p, hsa-miR-1260a, hsa-miR-1260b,
hsa-miR-1263, hsa-miR-1264, hsa-miR-1265, hsa-miR-1266-5p, hsa-miR-1267, hsa-miR-1268a, hsa-miR-1268b, hsa-miR-127-3p, hsa-miR-127-5p, hsa-miR-1270, hsa-miR-1271-5p, hsa-miR-1273h-3p, hsa-miR-1273h-5p, hsa-miR-1275, hsa-miR-1276, hsa-miR-1277-5p, hsa-miR-1278, hsa-miR-1279, hsa-miR-128-3p, hsa-miR-1281, hsa-miR-1283, hsa-miR-1285-3p, hsa-miR-1285-5p, hsa-miR-1286, hsa-miR-1287-5p,
hsa-miR-1288-3p, hsa-miR-1288-5p, hsa-miR-129-5p, hsa-miR-1292-5p, hsa-miR-1293, hsa-miR-1294, hsa-miR-1295b-5p, hsa-miR-1296-3p, hsa-miR-1296-5p, hsa-miR-1297, hsa-miR-1298-3p, hsa-miR-1298-5p, hsa-miR-1299, hsa-miR-1301-3p, hsa-miR-1302, hsa-miR-1303, hsa-miR-1304-3p, hsa-miR-1304-5p, hsa-miR-1305, hsa-miR-1306-5p, hsa-miR-1307-3p, hsa-miR-130a-3p, hsa-miR-130a-5p, hsa-miR-130b-3p, hsa-miR-130b-5p,
hsa-miR-132-3p, hsa-miR-132-5p, hsa-miR-1321, hsa-miR-1322, hsa-miR-1324, hsa-miR-133a-3p, hsa-miR-133a-5p, hsa-miR-133b, hsa-miR-134-5p, hsa-miR-1343-3p, hsa-miR-1343-5p, hsa-miR-135a-3p, hsa-miR-135a-5p, hsa-miR-135b-3p, hsa-miR-135b-5p, hsa-miR-136-3p, hsa-miR-136-5p, hsa-miR-137-3p, hsa-miR-138-1-3p, hsa-miR-138-2-3p, hsa-miR-138-5p, hsa-miR-139-5p, hsa-miR-140-3p, hsa-miR-140-5p, hsa-miR-141-3p,
hsa-miR-142-3p, hsa-miR-142-5p, hsa-miR-143-3p, hsa-miR-143-5p, hsa-miR-144-3p, hsa-miR-144-5p, hsa-miR-145-3p, hsa-miR-145-5p, hsa-miR-1468-3p, hsa-miR-146a-3p, hsa-miR-146a-5p, hsa-miR-146b-5p, hsa-miR-1470, hsa-miR-147a, hsa-miR-148a-3p, hsa-miR-148a-5p, hsa-miR-148b-3p, hsa-miR-148b-5p, hsa-miR-149-3p, hsa-miR-149-5p, hsa-miR-150-3p, hsa-miR-150-5p, hsa-miR-151a-3p, hsa-miR-151a-5p, hsa-miR-151b,
hsa-miR-152-3p, hsa-miR-153-3p, hsa-miR-153-5p, hsa-miR-1537-5p, hsa-miR-154-3p, hsa-miR-154-5p, hsa-miR-155-3p, hsa-miR-155-5p, hsa-miR-15a-5p, hsa-miR-15b-3p, hsa-miR-15b-5p, hsa-miR-16-1-3p, hsa-miR-16-2-3p, hsa-miR-16-5p, hsa-miR-17-3p, hsa-miR-17-5p, hsa-miR-181a-2-3p, hsa-miR-181a-5p, hsa-miR-181b-2-3p, hsa-miR-181b-3p, hsa-miR-181b-5p, hsa-miR-181c-3p, hsa-miR-181c-5p, hsa-miR-181d-5p, hsa-miR-182-5p,
hsa-miR-1825, hsa-miR-1827, hsa-miR-183-3p, hsa-miR-183-5p, hsa-miR-184, hsa-miR-185-3p, hsa-miR-185-5p, hsa-miR-186-3p, hsa-miR-186-5p, hsa-miR-187-3p, hsa-miR-187-5p, hsa-miR-188-5p, hsa-miR-18a-3p, hsa-miR-18a-5p, hsa-miR-18b-3p, hsa-miR-18b-5p, hsa-miR-1908-3p, hsa-miR-1908-5p, hsa-miR-1909-3p, hsa-miR-1909-5p, hsa-miR-190a-3p, hsa-miR-190a-5p, hsa-miR-190b-5p, hsa-miR-191-5p, hsa-miR-1910-3p,
hsa-miR-1911-3p, hsa-miR-1912-3p, hsa-miR-1913, hsa-miR-1915-5p, hsa-miR-192-3p, hsa-miR-192-5p, hsa-miR-193a-3p, hsa-miR-193a-5p, hsa-miR-193b-3p, hsa-miR-193b-5p, hsa-miR-194-3p, hsa-miR-194-5p, hsa-miR-195-3p, hsa-miR-195-5p, hsa-miR-196a-3p, hsa-miR-196a-5p, hsa-miR-196b-3p, hsa-miR-196b-5p, hsa-miR-197-3p, hsa-miR-1972, hsa-miR-1976, hsa-miR-198, hsa-miR-199a-3p, hsa-miR-199a-5p, hsa-miR-199b-3p,
hsa-miR-199b-5p, hsa-miR-19a-3p, hsa-miR-19b-1-5p, hsa-miR-19b-3p, hsa-miR-200a-3p, hsa-miR-200a-5p, hsa-miR-200b-3p, hsa-miR-200b-5p, hsa-miR-200c-3p, hsa-miR-200c-5p, hsa-miR-202-3p, hsa-miR-202-5p, hsa-miR-203a-3p, hsa-miR-203a-5p, hsa-miR-203b-5p, hsa-miR-204-3p, hsa-miR-204-5p, hsa-miR-205-3p, hsa-miR-205-5p, hsa-miR-2052, hsa-miR-2053, hsa-miR-2054, hsa-miR-206, hsa-miR-208a-3p, hsa-miR-208a-5p,
hsa-miR-208b-3p, hsa-miR-208b-5p, hsa-miR-20a-3p, hsa-miR-20a-5p, hsa-miR-20b-5p, hsa-miR-21-3p, hsa-miR-21-5p, hsa-miR-210-3p, hsa-miR-211-3p, hsa-miR-211-5p, hsa-miR-2110, hsa-miR-2113, hsa-miR-2114-3p, hsa-miR-2115-5p, hsa-miR-2116-3p, hsa-miR-2117, hsa-miR-212-3p, hsa-miR-212-5p, hsa-miR-214-3p, hsa-miR-214-5p, hsa-miR-215-3p, hsa-miR-215-5p, hsa-miR-216a-3p, hsa-miR-216a-5p, hsa-miR-216b-3p,
hsa-miR-216b-5p, hsa-miR-217-5p, hsa-miR-218-1-3p, hsa-miR-218-5p, hsa-miR-219a-1-3p, hsa-miR-219a-5p, hsa-miR-219b-3p, hsa-miR-219b-5p, hsa-miR-22-3p, hsa-miR-221-3p, hsa-miR-221-5p, hsa-miR-222-3p, hsa-miR-222-5p, hsa-miR-223-3p, hsa-miR-223-5p, hsa-miR-224-3p, hsa-miR-224-5p, hsa-miR-2276-3p, hsa-miR-2276-5p, hsa-miR-2277-3p, hsa-miR-2278, hsa-miR-2355-3p, hsa-miR-2355-5p, hsa-miR-2392, hsa-miR-23a-3p,
hsa-miR-23a-5p, hsa-miR-23b-3p, hsa-miR-23b-5p, hsa-miR-23c, hsa-miR-24-3p, hsa-miR-2467-3p, hsa-miR-2467-5p, hsa-miR-25-3p, hsa-miR-25-5p, hsa-miR-2681-5p, hsa-miR-2682-3p, hsa-miR-2682-5p, hsa-miR-26a-1-3p, hsa-miR-26a-2-3p, hsa-miR-26a-5p, hsa-miR-26b-3p, hsa-miR-26b-5p, hsa-miR-27a-3p, hsa-miR-27a-5p, hsa-miR-27b-3p, hsa-miR-27b-5p, hsa-miR-28-5p, hsa-miR-2861, hsa-miR-2909, hsa-miR-296-3p,
hsa-miR-296-5p, hsa-miR-297, hsa-miR-298, hsa-miR-299-3p, hsa-miR-299-5p, hsa-miR-29a-3p, hsa-miR-29a-5p, hsa-miR-29b-1-5p, hsa-miR-29b-3p, hsa-miR-29c-3p, hsa-miR-300, hsa-miR-301a-3p, hsa-miR-301a-5p, hsa-miR-301b-3p, hsa-miR-301b-5p, hsa-miR-302a-3p, hsa-miR-302a-5p, hsa-miR-302b-3p, hsa-miR-302c-3p, hsa-miR-302c-5p, hsa-miR-302d-3p, hsa-miR-302e, hsa-miR-302f, hsa-miR-3064-3p, hsa-miR-3065-5p,
hsa-miR-3074-5p, hsa-miR-30a-3p, hsa-miR-30a-5p, hsa-miR-30b-3p, hsa-miR-30b-5p, hsa-miR-30c-1-3p, hsa-miR-30c-2-3p, hsa-miR-30c-5p, hsa-miR-30d-3p, hsa-miR-30d-5p, hsa-miR-30e-3p, hsa-miR-30e-5p, hsa-miR-31-5p, hsa-miR-3115, hsa-miR-3117-5p, hsa-miR-3119, hsa-miR-3120-3p, hsa-miR-3120-5p, hsa-miR-3121-3p, hsa-miR-3121-5p, hsa-miR-3122, hsa-miR-3123, hsa-miR-3124-3p, hsa-miR-3125, hsa-miR-3126-5p,
hsa-miR-3129-5p, hsa-miR-3130-3p, hsa-miR-3130-5p, hsa-miR-3133, hsa-miR-3134, hsa-miR-3135a, hsa-miR-3135b, hsa-miR-3136-3p, hsa-miR-3137, hsa-miR-3139, hsa-miR-3140-3p, hsa-miR-3140-5p, hsa-miR-3141, hsa-miR-3143, hsa-miR-3144-3p, hsa-miR-3145-5p, hsa-miR-3147, hsa-miR-3148, hsa-miR-3149, hsa-miR-3150a-3p, hsa-miR-3150b-3p, hsa-miR-3152-3p, hsa-miR-3152-5p, hsa-miR-3153, hsa-miR-3155a,
hsa-miR-3155b, hsa-miR-3156-3p, hsa-miR-3156-5p, hsa-miR-3157-3p, hsa-miR-3157-5p, hsa-miR-3158-3p, hsa-miR-3158-5p, hsa-miR-3159, hsa-miR-3160-3p, hsa-miR-3160-5p, hsa-miR-3161, hsa-miR-3163, hsa-miR-3164, hsa-miR-3165, hsa-miR-3166, hsa-miR-3169, hsa-miR-3170, hsa-miR-3173-3p, hsa-miR-3175, hsa-miR-3177-3p, hsa-miR-3177-5p, hsa-miR-3179, hsa-miR-3180, hsa-miR-3180-3p, hsa-miR-3180-5p,
hsa-miR-3183, hsa-miR-3185, hsa-miR-3187-3p, hsa-miR-3187-5p, hsa-miR-3188, hsa-miR-3189-3p, hsa-miR-3189-5p, hsa-miR-3190-3p, hsa-miR-3190-5p, hsa-miR-3191-5p, hsa-miR-3192-3p, hsa-miR-3192-5p, hsa-miR-3194-3p, hsa-miR-3196, hsa-miR-3197, hsa-miR-3198, hsa-miR-3199, hsa-miR-32-3p, hsa-miR-32-5p, hsa-miR-3200-5p, hsa-miR-3201, hsa-miR-3202, hsa-miR-320a-3p, hsa-miR-320b, hsa-miR-323a-3p,
hsa-miR-323a-5p, hsa-miR-323b-3p, hsa-miR-324-3p, hsa-miR-324-5p, hsa-miR-325, hsa-miR-326, hsa-miR-328-5p, hsa-miR-329-3p, hsa-miR-329-5p, hsa-miR-330-3p, hsa-miR-330-5p, hsa-miR-331-3p, hsa-miR-331-5p, hsa-miR-335-3p, hsa-miR-335-5p, hsa-miR-337-3p, hsa-miR-338-3p, hsa-miR-338-5p, hsa-miR-339-3p, hsa-miR-339-5p, hsa-miR-33a-3p, hsa-miR-33a-5p, hsa-miR-33b-3p, hsa-miR-33b-5p, hsa-miR-340-3p,
hsa-miR-340-5p, hsa-miR-342-3p, hsa-miR-342-5p, hsa-miR-345-3p, hsa-miR-345-5p, hsa-miR-346, hsa-miR-34a-3p, hsa-miR-34a-5p, hsa-miR-34b-3p, hsa-miR-34b-5p, hsa-miR-34c-3p, hsa-miR-34c-5p, hsa-miR-3529-3p, hsa-miR-3529-5p, hsa-miR-3605-5p, hsa-miR-3606-3p, hsa-miR-3606-5p, hsa-miR-3609, hsa-miR-361-5p, hsa-miR-3611, hsa-miR-3612, hsa-miR-3613-3p, hsa-miR-3613-5p, hsa-miR-3614-3p, hsa-miR-3614-5p,
hsa-miR-3616-3p, hsa-miR-3616-5p, hsa-miR-3617-3p, hsa-miR-3617-5p, hsa-miR-3618, hsa-miR-3619-5p, hsa-miR-362-3p, hsa-miR-362-5p, hsa-miR-3620-3p, hsa-miR-3622a-3p, hsa-miR-3622b-3p, hsa-miR-3622b-5p, hsa-miR-363-3p, hsa-miR-363-5p, hsa-miR-3646, hsa-miR-3648, hsa-miR-3649, hsa-miR-3650, hsa-miR-3652, hsa-miR-3658, hsa-miR-3659, hsa-miR-365a-3p, hsa-miR-365a-5p, hsa-miR-365b-3p, hsa-miR-365b-5p,
hsa-miR-3660, hsa-miR-3661, hsa-miR-3662, hsa-miR-3663-3p, hsa-miR-3663-5p, hsa-miR-3664-3p, hsa-miR-3665, hsa-miR-3666, hsa-miR-3667-3p, hsa-miR-3667-5p, hsa-miR-3668, hsa-miR-367-3p, hsa-miR-367-5p, hsa-miR-3671, hsa-miR-3672, hsa-miR-3674, hsa-miR-3675-3p, hsa-miR-3675-5p, hsa-miR-3678-3p, hsa-miR-3678-5p, hsa-miR-3679-3p, hsa-miR-3679-5p, hsa-miR-3680-3p, hsa-miR-3681-3p, hsa-miR-3681-5p,
hsa-miR-3682-3p, hsa-miR-3682-5p, hsa-miR-3686, hsa-miR-3688-5p, hsa-miR-3689a-3p, hsa-miR-3689b-3p, hsa-miR-3689c, hsa-miR-3689d, hsa-miR-369-3p, hsa-miR-3690, hsa-miR-3691-5p, hsa-miR-3692-3p, hsa-miR-3692-5p, hsa-miR-370-3p, hsa-miR-370-5p, hsa-miR-3714, hsa-miR-371a-3p, hsa-miR-371a-5p, hsa-miR-371b-3p, hsa-miR-371b-5p, hsa-miR-372-3p, hsa-miR-372-5p, hsa-miR-373-3p, hsa-miR-373-5p, hsa-miR-374a-3p,
hsa-miR-374a-5p, hsa-miR-374b-3p, hsa-miR-374b-5p, hsa-miR-374c-5p, hsa-miR-375-3p, hsa-miR-376a-3p, hsa-miR-376a-5p, hsa-miR-376b-3p, hsa-miR-376b-5p, hsa-miR-376c-3p, hsa-miR-376c-5p, hsa-miR-377-3p, hsa-miR-377-5p, hsa-miR-378a-3p, hsa-miR-378a-5p, hsa-miR-378b, hsa-miR-378c, hsa-miR-378d, hsa-miR-378e, hsa-miR-378f, hsa-miR-378h, hsa-miR-378i, hsa-miR-379-5p, hsa-miR-380-5p, hsa-miR-381-3p,
hsa-miR-382-3p, hsa-miR-382-5p, hsa-miR-383-3p, hsa-miR-383-5p, hsa-miR-384, hsa-miR-3907, hsa-miR-3910, hsa-miR-3912-5p, hsa-miR-3913-3p, hsa-miR-3913-5p, hsa-miR-3914, hsa-miR-3915, hsa-miR-3916, hsa-miR-3919, hsa-miR-3921, hsa-miR-3922-5p, hsa-miR-3924, hsa-miR-3925-5p, hsa-miR-3926, hsa-miR-3927-3p, hsa-miR-3927-5p, hsa-miR-3928-3p, hsa-miR-3929, hsa-miR-3934-3p, hsa-miR-3934-5p,
hsa-miR-3935, hsa-miR-3936, hsa-miR-3937, hsa-miR-3940-5p, hsa-miR-3941, hsa-miR-3942-3p, hsa-miR-3942-5p, hsa-miR-3943, hsa-miR-3944-5p, hsa-miR-3945, hsa-miR-3972, hsa-miR-3973, hsa-miR-3974, hsa-miR-3975, hsa-miR-3976, hsa-miR-3978, hsa-miR-409-3p, hsa-miR-409-5p, hsa-miR-410-3p, hsa-miR-410-5p, hsa-miR-411-5p, hsa-miR-412-3p, hsa-miR-421, hsa-miR-422a, hsa-miR-423-3p,
hsa-miR-423-5p, hsa-miR-424-5p, hsa-miR-425-5p, hsa-miR-4251, hsa-miR-4252, hsa-miR-4253, hsa-miR-4254, hsa-miR-4255, hsa-miR-4257, hsa-miR-4258, hsa-miR-4259, hsa-miR-4260, hsa-miR-4261, hsa-miR-4262, hsa-miR-4264, hsa-miR-4265, hsa-miR-4266, hsa-miR-4267, hsa-miR-4268, hsa-miR-4269, hsa-miR-4270, hsa-miR-4271, hsa-miR-4272, hsa-miR-4273, hsa-miR-4275,
hsa-miR-4276, hsa-miR-4277, hsa-miR-4279, hsa-miR-4280, hsa-miR-4281, hsa-miR-4282, hsa-miR-4284, hsa-miR-4286, hsa-miR-4287, hsa-miR-4288, hsa-miR-4289, hsa-miR-429, hsa-miR-4290, hsa-miR-4291, hsa-miR-4292, hsa-miR-4293, hsa-miR-4294, hsa-miR-4295, hsa-miR-4296, hsa-miR-4297, hsa-miR-4298, hsa-miR-4299, hsa-miR-4301, hsa-miR-4302, hsa-miR-4303,
hsa-miR-4306, hsa-miR-4307, hsa-miR-4308, hsa-miR-4309, hsa-miR-4310, hsa-miR-4311, hsa-miR-4314, hsa-miR-4316, hsa-miR-4317, hsa-miR-432-3p, hsa-miR-432-5p, hsa-miR-4322, hsa-miR-4324, hsa-miR-4325, hsa-miR-4328, hsa-miR-4329, hsa-miR-433-3p, hsa-miR-433-5p, hsa-miR-4418, hsa-miR-4420, hsa-miR-4421, hsa-miR-4422, hsa-miR-4423-3p, hsa-miR-4423-5p, hsa-miR-4424,
hsa-miR-4425, hsa-miR-4426, hsa-miR-4427, hsa-miR-4428, hsa-miR-4430, hsa-miR-4433a-3p, hsa-miR-4433a-5p, hsa-miR-4433b-3p, hsa-miR-4433b-5p, hsa-miR-4434, hsa-miR-4435, hsa-miR-4436a, hsa-miR-4436b-3p, hsa-miR-4438, hsa-miR-4441, hsa-miR-4445-3p, hsa-miR-4446-3p, hsa-miR-4446-5p, hsa-miR-4447, hsa-miR-4448, hsa-miR-4451, hsa-miR-4452, hsa-miR-4454, hsa-miR-4455, hsa-miR-4456,
hsa-miR-4457, hsa-miR-4458, hsa-miR-4460, hsa-miR-4463, hsa-miR-4464, hsa-miR-4465, hsa-miR-4467, hsa-miR-4468, hsa-miR-4469, hsa-miR-4470, hsa-miR-4471, hsa-miR-4472, hsa-miR-4474-3p, hsa-miR-4474-5p, hsa-miR-4475, hsa-miR-4476, hsa-miR-4477a, hsa-miR-4478, hsa-miR-448, hsa-miR-4480, hsa-miR-4481, hsa-miR-4482-3p, hsa-miR-4482-5p, hsa-miR-4483, hsa-miR-4484,
hsa-miR-4486, hsa-miR-4487, hsa-miR-4488, hsa-miR-4490, hsa-miR-4491, hsa-miR-4492, hsa-miR-4494, hsa-miR-4495, hsa-miR-4498, hsa-miR-4499, hsa-miR-449a, hsa-miR-449b-3p, hsa-miR-449b-5p, hsa-miR-449c-5p, hsa-miR-4500, hsa-miR-4501, hsa-miR-4502, hsa-miR-4503, hsa-miR-4504, hsa-miR-4505, hsa-miR-4506, hsa-miR-4508, hsa-miR-450a-1-3p, hsa-miR-450a-2-3p, hsa-miR-450b-3p,
hsa-miR-450b-5p, hsa-miR-4510, hsa-miR-4511, hsa-miR-4513, hsa-miR-4514, hsa-miR-4516, hsa-miR-4517, hsa-miR-4518, hsa-miR-4519, hsa-miR-451a, hsa-miR-451b, hsa-miR-452-5p, hsa-miR-4521, hsa-miR-4524a-3p, hsa-miR-4524a-5p, hsa-miR-4524b-3p, hsa-miR-4524b-5p, hsa-miR-4525, hsa-miR-4526, hsa-miR-4527, hsa-miR-4528, hsa-miR-4529-5p, hsa-miR-4530, hsa-miR-4531, hsa-miR-4533,
hsa-miR-4534, hsa-miR-4535, hsa-miR-4536-5p, hsa-miR-4537, hsa-miR-4539, hsa-miR-454-3p, hsa-miR-454-5p, hsa-miR-4540, hsa-miR-455-3p, hsa-miR-455-5p, hsa-miR-4632-3p, hsa-miR-4632-5p, hsa-miR-4633-3p, hsa-miR-4635, hsa-miR-4638-3p, hsa-miR-4638-5p, hsa-miR-4639-3p, hsa-miR-4639-5p, hsa-miR-4640-5p, hsa-miR-4641, hsa-miR-4643, hsa-miR-4644, hsa-miR-4645-5p, hsa-miR-4646-3p, hsa-miR-4646-5p,
hsa-miR-4647, hsa-miR-4648, hsa-miR-4649-3p, hsa-miR-4649-5p, hsa-miR-4650-3p, hsa-miR-4651, hsa-miR-4652-3p, hsa-miR-4653-3p, hsa-miR-4653-5p, hsa-miR-4654, hsa-miR-4655-5p, hsa-miR-4656, hsa-miR-4657, hsa-miR-4658, hsa-miR-4659a-3p, hsa-miR-4659b-3p, hsa-miR-466, hsa-miR-4660, hsa-miR-4662a-3p, hsa-miR-4662a-5p, hsa-miR-4662b, hsa-miR-4664-5p, hsa-miR-4665-5p, hsa-miR-4666a-3p, hsa-miR-4666a-5p,
hsa-miR-4666b, hsa-miR-4667-3p, hsa-miR-4667-5p, hsa-miR-4668-3p, hsa-miR-4668-5p, hsa-miR-4670-3p, hsa-miR-4670-5p, hsa-miR-4672, hsa-miR-4673, hsa-miR-4675, hsa-miR-4676-3p, hsa-miR-4678, hsa-miR-4680-3p, hsa-miR-4680-5p, hsa-miR-4681, hsa-miR-4682, hsa-miR-4683, hsa-miR-4684-3p, hsa-miR-4684-5p, hsa-miR-4685-3p, hsa-miR-4685-5p, hsa-miR-4686, hsa-miR-4688, hsa-miR-4689, hsa-miR-4690-3p,
hsa-miR-4691-3p, hsa-miR-4691-5p, hsa-miR-4692, hsa-miR-4694-3p, hsa-miR-4694-5p, hsa-miR-4695-3p, hsa-miR-4695-5p, hsa-miR-4697-3p, hsa-miR-4697-5p, hsa-miR-4698, hsa-miR-4700-3p, hsa-miR-4700-5p, hsa-miR-4701-5p, hsa-miR-4703-3p, hsa-miR-4703-5p, hsa-miR-4705, hsa-miR-4706, hsa-miR-4708-3p, hsa-miR-4708-5p, hsa-miR-4709-3p, hsa-miR-4709-5p, hsa-miR-4710, hsa-miR-4711-3p, hsa-miR-4712-3p, hsa-miR-4713-3p,
hsa-miR-4713-5p, hsa-miR-4714-3p, hsa-miR-4714-5p, hsa-miR-4715-3p, hsa-miR-4715-5p, hsa-miR-4716-3p, hsa-miR-4716-5p, hsa-miR-4717-3p, hsa-miR-4718, hsa-miR-4719, hsa-miR-4720-3p, hsa-miR-4721, hsa-miR-4722-3p, hsa-miR-4722-5p, hsa-miR-4723-3p, hsa-miR-4723-5p, hsa-miR-4724-5p, hsa-miR-4725-3p, hsa-miR-4725-5p, hsa-miR-4726-3p, hsa-miR-4726-5p, hsa-miR-4727-5p, hsa-miR-4728-5p, hsa-miR-4729, hsa-miR-4731-3p

microRNA set: FoxO signaling pathway
